Organism: Homo sapiens
Source: Enrichr library Rummagene transcription factors
Set type: gene sets mined from supplementary tables of open-access papers
Resource: https://rummagene.com/

Genes (278):
ABI1, ABI3, ABLIM1, ABLIM2, ABLIM3, ACTA1, ACTA2, ACTB, ACTC1, ACTG1, ACTG2, ACTL6A, ACTL6B, ACTL7A, ACTL7B, ACTL9, ACTN1, ACTN2, ACTN3, ACTN4, ACTR10, ACTR1A, ACTR1B, ACTR2, ACTR3,
ACTR3B, ACTR5, ACTR6, ACTR8, ACTRT2, ACTRT3, AFAP1, AFAP1L1, AMOT, ANLN, ARPC1A, ARPC1B, ARPC2, ARPC3, ARPC4, ARPC5, ARPC5L, AVIL, BCAR1, CALD1, CAPG, CAPZA1, CAPZA2, CAPZA3, CAPZB,
CARMIL1, CARMIL2, CD2AP, CFL1, CFL2, CNN1, CNN2, CNN3, COBL, COBLL1, CORO1A, CORO1B, CORO1C, CORO2A, CORO2B, CORO6, CORO7, COTL1, CTTN, CTTNBP2NL, CYFIP1, CYFIP2, DAAM1, DAAM2, DBN1,
DBNL, DIAPH1, DIAPH2, DIAPH3, DSTN, EHD2, ENAH, ESPN, ESR1, EVL, EZR, FBLIM1, FHOD1, FHOD3, FILIP1, FLNA, FLNB, FLNC, FMN1, FMN2, FMNL1, FMNL2, FMNL3, FNBP1, FNBP1L,
FSCN1, FSCN2, FSCN3, GSN, INF2, KLHL1, KLHL17, KLHL2, KLHL20, KLHL21, KLHL22, KLHL3, KLHL4, KLHL5, KPTN, LCP1, LDB3, LIMA1, LIMK1, LIMK2, LMOD1, LMOD2, LMOD3, LRRC45, LRRC49,
LRRCC1, LRRFIP1, LSP1, MARCKS, MSN, MYH1, MYH10, MYH11, MYH13, MYH14, MYH15, MYH2, MYH3, MYH4, MYH6, MYH7, MYH7B, MYH8, MYH9, MYL1, MYL11, MYL12A, MYL12B, MYL2, MYL3,
MYL4, MYL6, MYL6B, MYL7, MYL9, MYLIP, MYLK, MYLK2, MYLK3, MYLK4, MYO10, MYO15A, MYO15B, MYO16, MYO18A, MYO18B, MYO19, MYO1A, MYO1B, MYO1C, MYO1D, MYO1E, MYO1F, MYO1G, MYO1H,
MYO3A, MYO3B, MYO5A, MYO5B, MYO5C, MYO6, MYO7A, MYO7B, MYO9A, MYO9B, MYOM1, MYOM2, MYOT, MYOZ1, MYOZ2, NEB, NEBL, NEXN, PALLD, PARVA, PARVB, PARVG, PDLIM1, PDLIM2, PDLIM3,
PDLIM5, PDLIM7, PFN1, PFN2, PFN3, PFN4, PHACTR1, PHACTR2, PHACTR3, PHACTR4, PLEC, PLS1, PLS3, PXN, RCSD1, RDX, ROCK1, ROCK2, SCIN, SMTN, SPIRE1, SPIRE2, SSH1, SSH2, SSH3,
SVIL, SYNPO, SYNPO2, SYNPO2L, TAGLN, TAGLN2, TCAP, TLN1, TLN2, TMOD1, TMOD2, TMOD3, TMOD4, TMSB10, TMSB15A, TMSB4X, TNNC1, TNNC2, TNNI1, TNNI2, TNNI3, TNNT1, TNNT2, TNNT3, TNS1,
TNS2, TNS3, TNS4, TPM1, TPM2, TPM3, TPM4, TTN, TWF1, TWF2, VASP, VCL, VIL1, VILL, WAS, WASF1, WASF2, WASF3, WASL, WDR1, WHAMM, WHRN, WIPF1, WIPF2, WIPF3,
XIRP1, XIRP2, ZYX

Set: PMC6065369-41467 2018 5367 MOESM9 ESM.xlsx-Table 6-Correlation Analysis Between Expression Of ESR1 And Actin Regulators ESR1
Study: PMC6065369
